# digestion (GO:0007586)

Organism: Homo sapiens
Source: miEAA, GO Annotations indirect mature

microRNAs (50):
hsa-let-7b-5p, hsa-miR-1-3p, hsa-miR-1247-3p, hsa-miR-1277-5p, hsa-miR-1298-5p, hsa-miR-1304-3p, hsa-miR-1307-3p, hsa-miR-130a-3p, hsa-miR-130b-3p, hsa-miR-190a-3p, hsa-miR-193b-3p, hsa-miR-2276-3p, hsa-miR-23a-3p, hsa-miR-26b-5p, hsa-miR-3124-3p, hsa-miR-32-3p, hsa-miR-329-3p, hsa-miR-335-3p, hsa-miR-335-5p, hsa-miR-362-3p, hsa-miR-3658, hsa-miR-378a-5p, hsa-miR-3941, hsa-miR-421, hsa-miR-425-3p,
hsa-miR-4268, hsa-miR-4284, hsa-miR-4311, hsa-miR-4524a-3p, hsa-miR-4524b-3p, hsa-miR-4638-5p, hsa-miR-4668-5p, hsa-miR-4775, hsa-miR-4789-3p, hsa-miR-485-3p, hsa-miR-485-5p, hsa-miR-5011-5p, hsa-miR-5193, hsa-miR-5585-3p, hsa-miR-603, hsa-miR-6083, hsa-miR-660-3p, hsa-miR-670-3p, hsa-miR-6741-3p, hsa-miR-6749-3p, hsa-miR-6890-3p, hsa-miR-8064, hsa-miR-8485, hsa-miR-9-5p, hsa-miR-98-5p
